Organism: Mus musculus
Source: MSigDB 2026.2.Mm, Mammalian Phenotype Ontology

Members (7):
- Pkd2 (polycystin 2, transient receptor potential cation channel)
- Acox2 (acyl-Coenzyme A oxidase 2, branched chain)
- Map3k14 (mitogen-activated protein kinase kinase kinase 14)
- Dzip1l (DAZ interacting protein 1-like)
- Pex1 (peroxisomal biogenesis factor 1)
- Pkhd1 (polycystic kidney and hepatic disease 1)
- Abcb4 (ATP-binding cassette, sub-family B member 4)

Gene set: MP_BILE_DUCT_PROLIFERATION
the appearance of an increased number of bile ducts in the liver; a sign of progressive liver disease
Exact source: MP:0003255
